# RNA polymerase I transcription regulator complex

Organism: Xenopus tropicalis
Source: Gene Ontology annotations
Aspect: cellular component
Evidence codes: IEA electronic annotation

A transcription factor complex that acts at a regulatory region of a gene transcribed by RNA polymerase I.

Genes annotated directly (2):
- taf1b (TATA-box binding protein associated factor, RNA polymerase I, B): part of, IEA
- taf1a (TATA-box binding protein associated factor, RNA polymerase I, A): part of, IEA

Further genes annotated to more specific terms (1):
taf1d

Identifier: GO:0000120
Parent terms: is a transcription regulator complex; is a nuclear protein-containing complex; part of nucleolus
Child terms with annotated genes: RNA polymerase transcription factor SL1 complex (2); RNA polymerase I core factor complex (1)
